Disease: retinitis pigmentosa 67
Species: Xenopus laevis
Database: Alliance of Genome Resources disease annotations
Description: A retinitis pigmentosa that has material basis in mutation in the NEK2 gene on chromosome 1q32.
Identifier: DOID:0110359
Synonyms: NEK2-RELATED CONDITION; RP67
Parent terms: is a retinitis pigmentosa
Evidence codes: IEA electronic annotation

Associated genes (1):
- nek2l.S: implicated via orthology, IEA based on NEK2 (Hsa)
